SOX6 (SRY-box transcription factor 6)
Homo sapiens, ChEA3 tissue library, endocrine glands

Content: genes co-expressed with the factor in samples of this tissue

Co-expressed genes (300):
TCP11L2 NOL4 SULT1C5P SPTA1 H3C4 EPB42 CYP1A2 RP11-47F1.1 SMIM5 RAD17P1 TSPO2 CD46P1 RP11-363H12.1 TRIM10 RP11-428F18.2 RPL12P30 RP11-76H14.2 COPS8P2 SEMG2 MTCYBP22 BTNL2 MEIKIN VN1R48P ARG1 IBA57
CT45A6 TRBV5-1 GYPB CIBAR1P1 PDCL2 GS1-542M4.3 RP11-700F16.2 RP11-42O15.2 AC004019.10 SLC25A38P1 HIGD1AP16 CCRL2 AC005086.1 RHAG SLC17A4 PAX4 CA8 AC136612.1 AC019129.1 ABCC13 CR1L CLIC4P1 RP11-147K6.1 FTLP15 EEF1A1P27
ELOBP1 HNRNPA1P41 GPHA2 CTD-2313D3.1 DMRTB1 GYPA RP11-791G16.2 ZCWPW1 CTC-756D1.1 H1-12P FRG1FP SMIM45 UBBP5 BPGM EFCAB8 GPR22 RP11-350E12.5 PTGES3P3 HMBS RP11-64D22.1 KLHL34 PHOSPHO1 FTH1P20 TMCO5B ICAM4
SERPINI1 ST6GALNAC1 ESX1 LINC03040 CCDC174 SDCBPP3 RP11-347H15.5 ABCG2 RP1-102E24.1 HBM NPM1P39 CRIP3 SLC22A4 ERICH3 NLRP7 ZNF517 AIRE AC074141.3 RP11-1018J11.1 IPO8P1 NPM1P25 RPLP0P7 GIP ERMAP TMCC2
RP11-82H13.2 RPL7P24 VCF2 DYDC2 USP15 SACK1E VWCE TPRXL ZMYM6 ZNF23 RP11-270C12.3 CYP4F62P AC007040.11 FAM162B GRAP2 RP1-99E18.2 MLLT3 NFE2 RP11-134E15.2 AC074121.4 RP11-218E15.1 RP11-402J6.3 IQCF1 HERC2P9 LYL1
ZNF746 ZNF732 NPFF ELAVL3 ACTG1P21 RP3-507I15.1 ACSBG1 KSR2 ACSL6 ARL4AP1 OR8B5P AL513412.1 CCDC66 CT47A12 RP11-254A17.1 MIGA1 SEPSECS AHSP TAT NDUFB4P11 NKPD1 COL19A1 RPS3AP25 CDH8 ELOA2
RP11-364B6.2 HOXB5 PIM1 RSPH9 CEACAM22P RPL30P4 CCDC13 FAM182B AL031664.1 CNTD1 HOXB13 DPM2 ZNF560 H2AZP3 GPR146 FECH CISD2 PPIAP31 GYPE CTD-3092A11.1 RP13-492C18.2 ERICH1 E2F3P2 RP11-548H18.2 ASAH2
RPL31P11 CYP4X1 RP11-55K22.2 RNF19A LRRC19 TUBBP6 SMIM1 RP11-571F15.2 SORBS1 SIRT7 ACTBP1 DPCD NPRL3 TFDP2 SLC4A1 USP6 NLRP8 AC092155.1 TMEM131L CTC-340A15.1 TNRC18P3 CAGE1 ZNF546 ZNF487 SLC1A6
KRIT1 UPK1B BMP2K PPIAL4G OPRM1 ARK2C HBQ1 GAB1 RP3-454G6.2 ARL4A PRDM5 OTC NMUR1 NWD1 CCNYL2 SLC8A2 ARL11 BHMT TMEM200B MOB1B CASP10 FBXO9 TTBK1 CASP14 MOG
MOB3B RPL13AP25 LENG1 ZRANB3 SHD RBM38 ACTL11P TMIE ACHE RP3-468K18.7 DPEP3 LCA5L SNTN TRIM58 GCLC AOC1 GSKIP GATA1 RPS6KA6 RP11-36C20.1 TUSC2 SLC6A9 FAM106A INTS6L LRRC56
CHURC1 GABARAPL2 MBD5 PRORY FBXO34 CNGB1 SDE2 CCNDBP1 RPL5P34 SMIM31 OR4A14P RP11-466F5.6 GCC2 AGAP14P ZNF534 MPP1 TVP23C GPC2 IL12RB1 PDCD2 TESPA1 DNAAF6 PLA2G7 TCEAL6 PRR5-ARHGAP8
USP32P2 TRIM23 USP32P1 DCUN1D1 ADCY10P1 ANKRD9 OSBP2 ATP6V1B1 CCDC38 EFCAB6 ATG2B YPEL3 GRIN2B RSRC2 RP11-290O12.1 LUZP4 KLB ANKRD55 XPO7 TESC CHURC1-FNTB GID8 MAU2 MAP2K3 ZNF98
